Organism: Rattus norvegicus
Source: Rat Genome Database disease ontology annotations
Evidence codes: ISO sequence orthology

Genes annotated directly (12):
- Tctn1 (tectonic family member 1): ISO from ClinVar PMID:16199547
- B9d1 (B9 domain containing 1): ISO from ClinVar PMID:17576681
- Cc2d2a (coiled-coil and C2 domain containing 2A): ISO from ClinVar PMID:16199547
- Tmem17 (transmembrane protein 17): ISO from ClinVar
- Mks1 (MKS transition zone complex subunit 1): ISO from CTD; ISO from OMIM; ISO from ClinVar PMID:16199547; 5 more
- Rlig1 (RNA 5'-phosphate and 3'-OH ligase 1): ISO from ClinVar PMID:25741868
- Tmem67 (transmembrane protein 67): ISO from ClinVar PMID:16199547; ISO from ClinVar PMID:17160906; ISO from ClinVar PMID:17377820
- Cep290 (centrosomal protein 290): ISO from ClinVar PMID:16199547; ISO from ClinVar PMID:16909394
- Tctn2 (tectonic family member 2): ISO from ClinVar PMID:16199547; ISO from ClinVar PMID:17576681
- Fto (FTO, alpha-ketoglutarate dependent dioxygenase): ISO from ClinVar PMID:28492532
- Rpgrip1l (Rpgrip1-like): ISO from ClinVar PMID:16199547; ISO from ClinVar PMID:17558409
- B9d2 (B9 domain containing 2): ISO from ClinVar PMID:25741868

Disease: Meckel syndrome 1
A Meckel syndrome that has material basis in an autosomal recessive mutation of the MKS1 gene on chromosome 17q22.
Identifier: DOID:0070115
Synonyms: dysencephalia splachnocystica; dysencephalia splanchnocystica; Gruber syndrome; Meckel-Gruber syndrome, type 1; Meckel syndrome type 1; Meckel syndrome type1
Parent terms: is a Meckel syndrome; is a polycystic kidney disease; is a Encephalocele; is a Ciliary Motility Disorders
